# YY1 22570637 ChIP-Seq MALME-3M Human

Organism: Homo sapiens
Source: Enrichr library ChEA 2022
Set type: target genes near binding peaks of a transcription factor in ChIP experiments
Resource: https://maayanlab.cloud/chea3/

Genes (839):
LY6G6F EIF3D SDC4 MYEF2 LETM2 AADACL2 MAF TCP11 RPH3AL FOXF1 TCTN1 CASP9 FANCE YRDC ARG2 TSR1 SSBP4 AAGAB RILPL1 COL5A1 AURKA CAPZA1 PRSS22 PRTN3 MYOM1
ADCY9 DCUN1D1 ROR1 IP6K3 DOHH TMEM69 TSG101 RHBDL3 TXNDC15 SFXN3 PATL2 FAM184B RNF207 RNF220 CA5A ECM2 PEPD METTL2B ACADM FGF8 PCDH1 TPX2 POLR2J3 CCNL2 CELSR3
SYNGR4 PPP1R3G NCSTN STUB1 TOMM6 HPS5 GTF2H4 MUC12 SERTAD1 TMEM18 LAIR2 DNLZ NIF3L1 CD9 EEF1G TTC9 EHBP1L1 MAN1C1 CA3 PMS2 KCNB1 KIAA0753 RP9 SLC35C1 THRA
FUT5 PIP5KL1 RNF39 CD151 FBXO30 GMPR ZNF41 FAM149B1 C1QTNF3 USP28 TBPL2 ZNF800 ANP32D UBOX5 HAS2 ALDOC MMP25 TSPAN14 OTOF TOPORS NDUFA2 GPR45 ELFN1 GNA15 GPR32
FAM89A PROC OR4L1 AP3D1 CYB5R3 CCDC43 JRK PIAS4 RAP1GAP JMJD7 LYZL1 BCKDK SYNGAP1 SAT2 PABPC4 NADK SNX4 GRIK5 OTOP3 NAA15 NOP2 APOBEC3F NKIRAS1 SUV39H2 SPEN
TMEM63B PNPLA6 HSDL2 KRTAP2-2 TNFRSF14 ZNF654 MAPK14 IL1A CD40 ZNF546 LBH PPP1R13B S1PR5 NRN1L TMPPE KAT2B ZCCHC9 LRRC17 SET RRAS HSPA4 APOBEC3B ZKSCAN1 FUT2 MGLL
NRBF2 SUPT7L MTMR2 TCHP SLC4A1AP ARHGEF18 TAF13 PSMD1 SLC9A8 TMEM219 ZNF385A PI4K2A GTPBP3 PCGF1 DAPK1 GJC3 TERF2 ECT2L VAMP2 PRX NAA40 TRIM27 SPTBN5 RNF115 CHIA
SRGAP1 THAP3 FOXO4 DEF6 CHEK2 IFIT5 XKR8 IGDCC3 PDAP1 AVPI1 TMEM176A HIVEP3 GNB2 FOSB LCE2B PLA2G1B COPS7A TWF2 EHD1 NBPF15 ECE2 HIGD2B ZNF347 INTS1 MACF1
LDB1 DTNB ZNF227 DLGAP1 STARD3 HTRA4 DNMT1 PHYHIP OAS1 EEF2K EDC4 TRAF2 PBXIP1 ZSCAN10 MBTPS2 MTMR10 ACTR8 SEMG1 KRT35 CHERP DPP9 ACTBL2 TMEM50B SLC39A3 TSPAN16
TUBB2A TMBIM1 SLC38A5 NBPF6 PRRG2 TMPRSS4 GBX1 CEP290 DIDO1 LDB3 NPEPPS SDHC GNB3 SLC23A1 GPAA1 NEDD9 GSDMC GPR55 POLR3H SLC24A3 ABCF1 ZMYND15 DDAH2 SLC11A1 SHKBP1
FAM78B TMEM163 FDPS SEPHS2 DND1 BTD TRPM8 NTSR1 MBD3L2 EEF1A1 MCEE FANCB ASCL2 DAPK3 PPM1A BRIX1 ZFAND2B RAB1B SLC25A28 FEM1A SLC13A3 LEO1 LIN52 DUSP26 SNAI2
POP7 CD244 KDM6B OR10G2 AP1G1 TST PRSS27 BEST4 CCDC121 ISYNA1 MCM8 SIGLEC7 PPOX KRAS ZNF525 LCE1A GMNN SDAD1 SCOC ADI1 APEX1 RNF32 CXCL16 CNKSR1 PTGES2
PPP2R5D CREM PHACTR2 LYG2 SLC2A3 TSC2 MPV17L ITGB4 PLEKHA5 ASAP2 IGFN1 CPNE9 TRPC4AP B3GNT3 PHLDB1 PADI4 HLX TUSC2 SHE APH1A MYD88 SRRM3 SETD1A ROM1 PREX1
CTNNBL1 SETD3 INTS3 RIMS4 PRMT7 TDRD9 TRAP1 HTRA1 CIDEC DAPL1 DYNC1H1 CHD7 PCBP4 WDR83 SYNGR1 HIGD1B MCF2L HORMAD2 NTN3 KRT37 GAL3ST1 ACSS2 CUEDC2 SAMD8 TFF3
GATA2 ETHE1 SCRT1 LENEP SLC22A23 GPR84 VSTM2L GRWD1 EXOSC1 BLOC1S2 TTL PGAM2 C2 KRT74 KRT36 DENND2C RGS22 MED1 ANAPC1 RDH13 RCC1 RPF2 MAP1S INPP5J PMVK
VPS18 SNX31 ZMYND12 HYAL2 MUC21 PIGO LILRA6 HOXA4 HSPA1L HBM AGPAT1 C1QL4 ZFP37 DNMT3A AKT1S1 SACK1F CSNK2B LYPD1 OR4K5 TNRC6C SMC1B PGD HNF4A LELP1 LIX1L
SYNGR3 ARPC1A ZNF697 IPO4 PGS1 SHPK IQSEC3 AZGP1 WDR82 KRT86 ACBD5 STBD1 SPATS2 ZNF665 PSCA ACVRL1 INO80E ZC3H11A SH3BP1 TNFRSF19 PLA2G4E GAPDH TSTD1 SLU7 PRDX3
NDUFB1 RIMBP2 OR6C75 CCDC40 MYO1C MGAT1 MRPL11 CYP3A4 ARC APOM HSFX2 TMED2 HSPA6 DCN PNCK ZNF689 GDF11 RNASE11 GATA5 SGSM1 RNF17 TSC22D4 DENND5B PATE2 BTN2A1
PRSS36 RBCK1 YWHAZ LILRB2 MTA2 RAB2B GKN1 SPIRE1 HRNR RAB40C TSTD2 COL22A1 ERBB2 INPP5F HGSNAT PCK1 GNL3 ASB9 RPUSD3 PELI1 DNAH17 USP19 LRIT1 BRD4 TUBB
PATZ1 PPL BTN2A2 QSOX2 RPS28 SNRNP200 ZMIZ1 DCAF13 KCNC4 ROMO1 ENTHD1 THEM4 SPTA1 URM1 NKX6-3 RNASEH2C SNX14 HOXC8 TOM1L2 ZP4 SNTA1 SMNDC1 SCGB1A1 DNAJC8 IAH1
RGN EBNA1BP2 WNT2B MAP2K5 SGPP1 PRDX2 DPF1 ZNF623 OR7D2 PRR7 ZCCHC3 ZFAND3 SMPD3 CLDN19 ZMYM4 ZNF780A CCDC117 SCG2 TBC1D23 LAMC1 NONO API5 HRK OR2B3 KLF4
SPHK1 IKBKB UGT1A10 STMN1 RBP7 ARCN1 ANKRD54 PGPEP1 GPR22 KRT2 GNA14 DNAH14 SERPINB6 MUSK CCL20 SART3 UBB DEFB134 XRCC6 MAGI2 GPSM2 DES DPPA2 MBD3 NTSR2
EIF3L TRIM4 DERL3 CHST3 COPS8 TOR1A RNASEH2A ZNF225 SSC5D GBA3 NACAD ZNF75A BHLHE23 OR4K17 NUCB1 DNAJC1 RALY BOP1 ZRSR2 UNG GUCA1A TMEM79 TBC1D24 SH2D4A DLG4
SIRAL2 ADH1B CMTM2 NFE2 DCTN1 HLA-DMA LIN9 SMTN TUBGCP4 CCT3 TEX261 SOCS1 HTR3B CD160 HAO1 HOXB13 AK1 PPCS NACA IDI1 ZNF200 TTYH2 ADO FKBP5 AP3B2
IER5L GIMAP1 SLC18A1 FPR3 HBA2 SLC2A7 DENND1C BAG4 ACTL6B PSPN KRT33A BMP10 CUL7 LNPEP SNAP23 KHDRBS1 ENTPD6 TMEM114 HS3ST6 ACRBP LCE2A PTK2 TTC9B APOC1 PPM1N
EPS15 WFIKKN1 HOXC9 CIMAP1A OR4N5 BRIP1 SLC25A38 HAUS7 TRIM65 FZR1 ZMAT5 CYP1A1 LCN2 ACE2 PCDHB6 ASPHD1 RPL29 FABP12 TAOK2 CD2BP2 ASAP3 ZNF57 ABCC5 PSG6 GGA2
SLC27A2 FTSJ1 MFSD6L CDC34 SPC24 SLA2 POTEF FRZB ZNF428 ASTL CIB2 VPS52 PEF1 EFCAB10 MYO9B SLC75A1 NDUFB8 E2F3 SP2 JUNB LCE3C COQ6 LSM7 COPZ1 NPPB
MYO19 PSMB5 EFHC1 ASGR1 MRPS11 GNAI2 VCF1 KRT5 KCNJ2 PEBP4 LINGO4 SLC48A1 LMOD1 TRIM54 RHOT1 SUPV3L1 PRELP TFAP2C ESRRG MRPL43 NOL6 IL6 TAS2R46 YWHAE PARP6
SRRM4 TIMM13 WHR1 DOCK7 UBE2Q1 MICAL3 CRHR1 AGTPBP1 ASPRV1 FZD7 HLA-DMB ESRRB GTPBP2 HLA-DOA ARF4 LRRC46 USF2 S100P MLF1 RNASEH2B COMMD1 RTL1 BLM SPATA16 TNP1
MAPKAPK5 LYZL6 ANKLE1 ZNF517 PARP3 DSPP ZBTB22 RSPH4A OR2V2 ING4 ATG4C POLD1 DCD ZBTB7B RTKN KCTD12 TCF3 NETO1 YTHDC2 ANKRD28 S100A5 TLR2 TUBA4B SLC16A14 COL27A1
MAP7D1 POLL COG2 HLA-DPB1 RPL34 LCK SNAPC4 MAFK PA2G4 RBM8A POU5F1 S100A7 VIL1 ERCC1 RPL3L ID4 ZMYM2 SLC12A4 ZNFX1 PRRX1 KCND1 OSTC MED12L ZNF318 SCARF1
RNF181 LPIN1 UNC13D LDLRAD2 FTO GIMAP6 RCC2 HMOX2 MYLK2 ABHD14B SIT1 ZNF589 APOBEC3C PAIP2B ABCC8 ZNF415 ZNF438 MT1G GIMAP2 HSPBP1 FGL2 CD300E IL2RB AHDC1 OR1F1
CLIP4 OST4 CYTH2 MRPL46 CRAT ACOT7 NSUN5 KLF6 DNM1 ZNF217 SEMA3B PRPH IL32 GFM1 CDHR3 MMP16 TAF8 KRTAP13-1 RSPRY1 SLC25A2 LEP SLC16A10 MNX1 ZKSCAN4 PPIAL4G
GOSR2 GJB5 POLH PI16 HHIPL1 TAOK3 MMP19 GPR87 PGAP2 TAF6 TSPAN3 IL6R GTF2H3 TAPBP

Study: PMID:22570637
